Organism: Homo sapiens
Source: Harmonizome dataset GeneSigDB Published Gene Signatures
Set type: PubMedID
Association: gene-PubMedID associations by PubMedID of publication reporting gene signature
Measurement: association by data aggregation

Genes (12):
RPS3A RPL22 GMPS RPS29 RPL32 SUB1 ELOA RPL27 RPS18 RPLP2 GTF3C2 RPS5

Gene set: 17313671-SuppTable1f
Study: PMID:17313671
Link: http://genesigdb.org/genesigdb/signaturedetail.jsp?signatureId=17313671-SuppTable1f
